# transient

Organism: Homo sapiens
Source: Harmonizome dataset GeneRIF Biological Term Annotations
Set type: biological term
Association: gene-biological term associations from literature-supported statements describing functions of genes
Measurement: association by literature curation

Genes (462):
TRPC7 ACACA IL2 TNFAIP3 IL15 MAPK3 RCAN1 CCR7 KLF9 GP1BA ITGAV TLR2 GNL3 SGO1 POP1 ATP2A2 TWIST1 TNFSF10 VEGFA NPM1 PLCG1 HNF4A ICAM1 EPAS1 PRKG1
LDLR DUOX2 GSTA4 CPB2 TRIM33 DNM1L BTG2 GREM1 BDNF ADIPOQ KIT ABCB1 DSPP ST18 TGFBR1 MUC1 KCNJ11 PXN S100B REXO2 ZBTB17 IL6 ASF1B CCL21 CRYAA
ITGB3 PLAGL1 SIGMAR1 NEWENTRY ERBB2 AIP SUPV3L1 PTTG1 NFKB1 MIR155 HIF1A ANXA5 KLF13 MUSK KCNJ1 PAX6 VCAM1 BMP4 KCNMA1 CTSL MAP2K4 SCGB1A1 ATP1A1 FGF10 ATP2C2
IGF1R PTPRC ECE1 ACE IL2RA FGF2 TRPA1 TRPV1 EPCAM SGK1 ATP7B PTPRS IL6ST TNNI2 SNCA C3 KLF4 BAK1 IGF1 GRPR ATP8B1 CXCL12 HLA-E EPO FANCD2
ESR1 TP53 SDHB CSF3 PDGFRA GATA3 SP1 SFN PRLR NOX1 CCL8 NCOA3 MTOR FXN MIR525 AFP CRP PLA2G7 TASP1 HBG2 CD209 IDS ZFP57 NPPB SLC2A2
USP7 IL10 SELL RNF11 POLH CLU SLAMF1 ATM CREB1 IL7R MYLK RHEBP1 PGR FCGR2A MIR142 CXCL8 APP FERMT3 TRPM5 IL1A SMAD4 EIF2AK2 APOE BBC3 KCNMB1
HTR4 MS4A1 PRKCD HSPA5 KISS1 TRPM3 DNAJC15 CCNB1 XIAP CD34 IL1B CYP19A1 TRPC4 PSEN1 TRPC5 KRT18 SRC GRM5 SELP PLN TERT CEBPA NOTCH1 PTPRN TIMP1
OVOL2 RAD52 POU5F1 HIP1R CD9 ABCC8 TGFBR3 ADCYAP1R1 PF4 FMO1 OTUB1 TTR MAPK13 NBN MAPK9 DNM1 HSPG2 ISCU NELFE PIK3CG CNR1 SCN8A MTA3 ADAM9 IGSF1
AR IQGAP3 AKT1 PTH SOD1 NIPSNAP1 PECAM1 PDGFRB SFRP2 DEFB4A SLC29A2 BLM TRPC3 TF BMP7 CTNNB1 GADD45A MARCKS ATR PDE4A PLA2G15 PKD2 TCEA1 RUNX1 TMEM86B
LIF MECP2 SPN IFNG DRD2 WT1 CD1A ORAI1 STIM1 RUNX3 LGALS9 PRKD2 FOXP3 PDPK1 IL7 TXN ITCH HOXA10 GJB2 EDN1 RASL11A CDK1 YY1 NOS3 CHAF1B
RPS6KB1 ERBB3 CTNND1 MT-ATP6 TPBG GLDC CFLAR TRPV5 CNR2 CDH1 STIM2 ADCYAP1 TNF PPARGC1A CDKN1A GRP ABCC1 DUOXA1 EP300 TSG101 ROCK1 ASF1A CRHR2 GNRHR IQGAP2
CDX2 FNDC5 PTEN PLA2G6 HTT GNAQ TOP2B CLCNKB SLC1A1 CKB MC4R SCN1A DRD4 SNAI1 ADRB1 ITGB4 CHRM3 INSL3 CD19 TRPM7 LGALS1 RN7SK ADRB2 TGFBR2 PCDH1
LMAN1 MAPT GDF15 CCND1 CTBP1 NHERF1 SLC30A2 CRYAB PRKCA CCR4 ATP2C1 HYMAI GSTA2 PRL PNOC AQP1 LCN2 CHRM2 PTPN1 MAPK12 KCNE2 ADRA1A CD40LG ST14 IRF3
RAC1 PDYN AHR TGFB1 HMGB2 JAK2 SLC1A2 RARA MAPK14 SERPINB3 TJP1 ITGB1 SEMA3F ABCG2 RAF1 TRPV6 WIF1 KCNIP2 CRABP2 BCL2L1 F3 CDC42 SMARCA4 SRD5A1 HGF
CSNK2A1 GHR SLC7A2 MAPK1 CGB3 TCIM KCND3 DUSP1 CD28 CRHR1 EGR1 EGFR BRCA1 SELE CHRNG KCNJ2 IKBKB SLC8A1 GATA1 SOD2 FGF7 WNK1 KPNA2 MDM2 TRPC6
ZEB1 TNNI3 PAPPA PTPN4 ARRB2 PMP22 JAK3 VNN1 GCKR DYSF F8 LTC4S PARP1 CRYBB1 CBY1 MYCN GAL SFTPC PPARG IFN1@ PTX3 TRPM2 VCL CHRM1 NUCLEOLIN
CHEK1 RHEB SCN2A MYC TYMS CACNA1C SREBF1 IRF7 NOS2 PNRC1 HOXB4 BAX ADAM17 SFTPB TRPC1 ATG16L1 JUND PAK1 PRKD1 ARRB1 LHX4 TNFSF12 TRPV2 PDCD1 PBK
F5 POU2F3 MIR155HG SIRT1 SMARCA2 SMAD2 MUS81 LGR5 JUN MDC1 BSND VWF MXD3 TRPM4 WNK4 P2RX1 SPARC CLCN5 HMGB1 FMR1 CDKN2A TRPV4 GCK FGF23 TRPM8
RCN3 CDH5 F2RL1 TP73 NR4A2 TLR5 HDAC6 CDK2 STAB2 SELENOW GCSH VCAN
